# THAP7 (THAP domain containing 7)

Organism: Homo sapiens
Source: ChEA3, ARCHS4 co-expression library
Content: the 300 genes whose expression follows the factor's most closely across public RNA-seq samples

Co-expressed genes (300):
YDJC, ADRM1, IFNL1, AURKAIP1, MRPS12, LSM4, SLC25A1, RANBP1, DGCR6L, DNPH1, SNRPB, CHCHD2, HSPBP1, MRPL12, CDC45, RUVBL2, PRELID1, POLD2, TRMT2A, DHX58, NAA10, NUDC, MRPS34, MLST8, P2RY11,
PSMA7, CYC1, MRPL38, PPP1CA, PSMD8, GADD45GIP1, COPE, DCXR, JMJD8, PKMYT1, RPL18, TMUB1, TUFM, MRPL28, LMAN2, APRT, POLR2E, UFD1, RPS2, MIF, NUBP2, DDT, RBM42, CDT1, RPS19BP1,
MCRIP2, WDR18, MDH2, POP7, NAXE, EIF3G, MRPL41, RRP7A, RPS15, RPL6P5, HSD17B10, NDUFB10, SIVA1, GRWD1, SEC13, TK1, RNF126, SDF2L1, RNASEH2C, ECI1, MRPL37, COMT, PPP4C, RPL8, STUB1,
SRM, PUSL1, YIF1A, DNLZ, C1QBP, SLC25A10, MRPL11, ZDHHC12, PHF19, IFRD2, NDUFV1, BRMS1, RPS5, MRPL2, PHB1, ARL6IP4, TIMM13, FARSA, EEF1D, GXYLT1P1, JTB, ALG3, RALY, TMEM161A, PA2G4,
UBE2L3, COX5A, NT5C, ANTKMT, MRPS24, PGP, ATAD3A, MRPS26, DDX54, SSNA1, ISOC2, DUS1L, LRRC61, ESS2, RECQL4, RPS6KB2, DDX56, MRPL54, NR2C2AP, JMJD4, NME2, AIP, CCDC86, STOML2, SLC33A2,
RPP25, NOC2L, PRAME, RFC2, MPI, AP2S1, EDF1, OAZ1, EMG1, RITA1, MYDGF, CCDC124, SCAND1, SCAMP3, DUS3L, RPL36, RCE1, PSMC3, TRABD, RPS10, IMP3, CLPP, MRPL4, FLYWCH2, RAD9A,
TIMM17B, NR1H2, JOSD2, TRAP1, PQBP1, CSNK2B, DYNC2I2, NSUN5, EIF6, POLR2L, BABAM1, AUP1, FASTK, UBE2S, MRPL23, POLD1, CTU2, MRPS2, POLR2J, HAGHL, RER1, SNRPD3, MTX1, PUF60, CHCHD10,
PTGES2, PYCR1, NDUFAF3, PPP1R35, UBE2J2, ARF1, SLC25A11, DCUN1D5, TRMT61A, TMEM223, LRPAP1, TBL3, JAGN1, MRPL55, GUK1, NOSIP, AK2, NTMT1, NOC4L, COX4I1, TSSC4, RRP9, DTYMK, SCYL3, NANS,
FASTKD4, DDX39A, MLF2, RPUSD1, THOC6, LYPLA2, TXN2, RNPS1, NME1, CIB1, SF3B5, PRMT7, RRP1, E4F1, RPL10, YIF1B, NUDT8, SMARCB1, MTFP1, MED16, MZT2B, UBAC1, NME3, GFER, MRPL21,
NDUFS8, ALKBH7, THOC3, TUBG1, SPSB2, MRTO4, SNRNP25, PHB2, NHP2, EMC6, SNRPA, FEN1, NDUFB11, NDUFA11, LAGE3, MCM5, ATP5MC1, NACAP5, HM13, EIF4EBP1, NPM3, HSF1, NOL12, GET4, SDHB,
HDHD5, ABT1, UQCRC1, TMEM147, DNAJC9, PSMB3, EIF5A, GPX4, TIGD5, CDK2AP2, GCHFR, SLC29A2, BLVRB, TECR, OXLD1, PSMG1, IMP4, GPAA1, CCDC137, PRMT1, LSM7, PSENEN, SCO2, VARS1, NCAPH2,
DPP7, ELP5, RPL27, CDKN2A, CD320, ECH1, MRPL24, SNX17, DCTPP1, TUSC2, FDX2, SYNGR2, SF3A2, CORO1B, SLBP, PRPF31, BCAT2, PYCR3, GCAT, SGTA, SNU13, COMTD1, HINT2, RPUSD3, MED15
